Phenotype: Hepatic hemangioma
Species: Homo sapiens
Database: Human Phenotype Ontology gene annotations
Description: A congenital vascular malformation in the liver composed of masses of blood vessels that are atypical or irregular in arrangement and size.
Identifier: HP:0031207
Synonyms: Hemangioma of the liver; Liver hemangioma
Parent terms: is a Neoplasm of the liver; is a Visceral hemangioma

Genes with this phenotype in their diseases (5):
- CREBBP (CREB binding lysine acetyltransferase): Rubinstein-Taybi syndrome due to CREBBP mutations (OMIM:180849, 1/1)
- VHL (von Hippel-Lindau tumor suppressor): von Hippel-Lindau disease (OMIM:193300)
- CCND1 (cyclin D1): von Hippel-Lindau disease (OMIM:193300)
- PTBP1 (polypyrimidine tract binding protein 1): STAD syndrome (OMIM:621495, 1/1)
- EP300 (EP300 lysine acetyltransferase): Rubinstein-Taybi syndrome due to CREBBP mutations (OMIM:180849, 1/1)
